# sphingolipid mediated signaling pathway

Organism: Schizosaccharomyces pombe
Source: Gene Ontology annotations
Aspect: biological process
Evidence codes: ISO sequence orthology

The series of molecular signals mediated by a sphingolipid.

Genes annotated directly (1):
- pdk1 (serine/threonine protein kinase Ppk21/Pdk1): involved in, ISO

Identifier: GO:0090520
Synonyms: sphingolipid mediated signal transduction; sphingolipid-mediated signaling pathway
Parent terms: is a signal transduction
